Gene set: sheet-forming collagen trimer
Species: Homo sapiens
Database: Harmonizome dataset COMPARTMENTS Text-mining Protein Localization Evidence Scores
Description: sheet-forming collagen trimer (Gene Ontology, GO_0030935)
Set type: cellular component
Association: protein-cellular component associations from automated text-mining of biomedical literature
Measurement: association by text-mining

Genes (228):
FN1, NID1, COL10A1, TNC, MMP2, COL4A1, TGFB1, ACAN, CD44, SEBOX, MMP9, SOX9, IHH, COL4A3, COL4A5, COL4A4, COL4A2, COL8A2, TIMP1, COL8A1, NID2, TIMP2, LSAMP, LAMB2, CD34,
ZNF627, CCN2, MMP13, H2BC15, COL2A1, ALPL, LRRC17, ALPG, ALPP, ITGB1, DCN, F8, ITGA5, SPP1, RUNX2, VWF, UBL7, MMP1, COL13A1, SDC2, PLG, ALB, VCAN, FGF2, THY1,
ITGA6, PTHLH, OTOL1, PCNA, ITM2A, ITGA2, BMP7, COL4A6, UBIAD1, KRT15, BGLAP, ACE, MMP3, PLAT, SERPINH1, VSX1, BMP6, FGF1, B3GALT6, HBA1, BGN, HBA2, B3GAT1, LAMC1, BMP2,
ITGA4, CCN3, FANCB, NPR2, CD68, COL14A1, VEGFA, PLAU, PTH, TINAGL1, EFNA3, SOX5, IGBP1, FBXL20, SLC2A1, IGF1, ITM2C, FGF7, FGFR3, SOX6, LAMA2, TGFB3, ITGA1, COMP, COL1A1,
IVL, SPARC, THBS1, EDA, FMOD, VCAM1, SMAD2, KDR, LAMC2, IL6, VCL, EMCN, TJP1, ADAMTS5, BMP4, KRT12, CLDN1, CLDN7, C1QTNF5, B3GLCT, MYOF, CDH2, MPV17, CHST6, TGFB2,
TIMP3, RENBP, TNF, KLK14, LAMA3, ITGB3, ICAM1, AKR1B1, KRT17, LAMA5, PRG4, ITGA7, GDF10, CILP, MYOC, FGF9, NPPC, PDGFA, C1QC, KERA, HBEGF, INS, SRY, MATN1, MFAP2,
GOT1, NOG, MUSTN1, MCRIP2, IL1B, HOXB2, MMP28, CDH1, KRT14, HCCAT5, ADAMTS3, SERPINE1, COL12A1, DDR2, MMP14, ACTG1, MMP7, ETV5, FRK, CCL11, GSPT1, RBP2, CD79A, NCAM1, LUM,
CTSD, NGFR, EMX2, GIPR, TYMP, EFS, FLG, CYP19A1, DSG3, PLA2R1, KRT8, TNFAIP6, PLA2G5, MAFB, COL5A2, CBLN1, CNTN1, KRT3, TGFBI, PTH1R, ADAMTS4, FOXA3, FGF23, PLA2G2A, IBSP,
MIA, CNMD, EXT2, IGFBP5, PTCH1, MEF2C, HYAL1, GDF5, SLC20A2, SMAD7, FZD7, CRYAB, KLF10, ITM2B, LOX, MATN3, SP3, EXT1, SCIN, GLI1, MC3R, ADCY9, WNT7A, CPN1, KCNAB2,
FRZB, ADAM12, DPT
